Organism: Mus musculus
Source: Alliance of Genome Resources curated wild-type expression (part 17 of 17)
Aspect: anatomical structure
Further genes annotated only to more specific terms: 3832

Genes expressed here, continued:
- Il1r1: (TS28, RNA in situ) PMID:24952961
- Ckap2l (cytoskeleton associated protein 2-like): (TS22, western) PMID:24260314; (TS19, western) PMID:24260314
- Osbp: (TS28, RT-PCR) PMID:12215260
- Taf8: (TS28, northern) PMID:11076765; (TS28, RNA in situ) PMID:11076765
- Cmtr1: (TS27, RT-PCR) PMID:16033648; (TS21, RT-PCR) PMID:16033648; 1 more
- Tspan7: (TS24, RNA in situ) PMID:15582152; (TS22, RNA in situ) PMID:15582152
- Ift88: (TS28, northern) PMID:8608416; (TS20, northern) PMID:19036983; 1 more
- Pantr1: (TS28, knock-in reporter) PMID:26034286
- Ppp4r3a: (TS28, RT-PCR) PMID:17540781; (TS28, western) PMID:24209749
- Cphx1: (TS27, RT-PCR) PMID:17567914
- Erg28: (TS27, RNA in situ) PMID:14651920; (TS25, RNA in situ) PMID:14651920; 1 more
- Klk7: (TS23, RNA in situ) PMID:21267068
- Csmd2: (TS23, RNA in situ) PMID:21267068
- Usp29 (ubiquitin specific peptidase 29): (TS28, RT-PCR) PMID:10958632; (TS28, northern) PMID:10958632
- Ncor1: (TS24, RNA in situ) PMID:24952961; (TS28, RNA in situ) PMID:24952961; 5 more
- Gldc: (TS28, RT-PCR) PMID:25736695
- Lrrn2: (TS23, RNA in situ) PMID:21267068
- Amer2: (TS23, RNA in situ) PMID:21267068; (TS17, RNA in situ) PMID:20503382
- Dffa: (TS28, northern) PMID:10601318
- Ndnf: (TS21, RNA in situ) PMID:24952961; (TS19, RNA in situ) PMID:24952961; 3 more
- Epb41l4b (erythrocyte membrane protein band 4.1 like 4b): (TS28, knock-in reporter) PMID:24194600
- Rft1 (RFT1 homolog): (TS28, knock-in reporter) PMID:24194600
- St3gal1: (TS22, northern) PMID:9184827; (TS27, northern) PMID:9184827; 1 more
- Sh3gl2: (TS28, northern) PMID:10816441; (TS20, RNA in situ) PMID:10816441
- Tkt: (TS28, northern) PMID:8969223; (TS22, western) PMID:25261685; 3 more
- Ren1: (TS20, RT-PCR) PMID:19998061; (TS24, RT-PCR) PMID:19998061; 5 more
- Hoxb8 (homeobox B8): (TS21, RNA in situ) PMID:24952961; (TS26, RNA in situ) PMID:24952961; 3 more
- Nit1: (TS28, western) PMID:16864578
- Krr1: (TS27, RT-PCR) PMID:16033648; (TS21, RT-PCR) PMID:16033648
- Fbxw7as1: (TS28, northern) PMID:16293765
- Usf2: (TS19, RNA in situ) PMID:24952961; (TS28, RNA in situ) PMID:24952961; 3 more
- Kdm1a: (TS27, western) PMID:39395799; (TS17, RT-PCR) PMID:39817906; 12 more
- Usp42: (TS28, northern) PMID:16904385
- Rps19bp1: (TS28, knock-in reporter) PMID:24194600
- Adamtsl2: (TS26, RT-PCR) PMID:29758265; (TS26, western) PMID:29758265; 1 more
- Hnrnpa1: (TS21, RT-PCR) PMID:16033648; (TS26, western) PMID:16236758; 7 more
- Tbx20: (TS28, RNA in situ) PMID:24952961; (TS26, RNA in situ) PMID:24952961; 3 more
- Neurod2: (TS27, northern) PMID:8607837; (TS24, northern) PMID:8607837; 6 more
- Fxyd5: (TS28, northern) PMID:9032278
- Gata6: (TS20, RT-PCR) PMID:24939938; (TS24, RNA in situ) PMID:24952961; 3 more
- Tlk2: (TS28, northern) PMID:10455159
- Selenoi: (TS28, RT-PCR) PMID:25218477; (TS25, RT-PCR) PMID:25218477; 2 more
- Htt: (TS28, western) PMID:7618107; (TS27, RNA in situ) PMID:8528205; 3 more
- Ncoa7: (TS28, RT-PCR) PMID:26668325
- Tnrc6a: (TS21, RT-PCR) PMID:16033648; (TS27, RT-PCR) PMID:16033648
- Bmi1: (TS20, RNA in situ) PMID:7715727; (TS28, western) PMID:9571155; 1 more
- Igfn1: (TS28, RNA in situ) PMID:24952961
- Pcbp4: (TS27, RT-PCR) PMID:16033648; (TS21, RT-PCR) PMID:16033648
- Chl1: (TS24, western) PMID:27346367; (TS24, RNA in situ) PMID:24952961; 4 more
- Supt7l: (TS21, RT-PCR) PMID:16033648; (TS27, RT-PCR) PMID:16033648
- Evi5: (TS21, RNA in situ) PMID:24952961; (TS24, RNA in situ) PMID:24952961; 3 more
- Zswim8: (TS26, western) PMID:37553261
- Nsmce3: (TS22, northern) PMID:14593116; (TS26, northern) PMID:14593116; 5 more
- Maoa (monoamine oxidase A): (TS17, RNA in situ) PMID:21697081; (TS24, RT-PCR) PMID:21697081; 14 more
- Foxr1: (TS28, RT-PCR) PMID:34723967; (TS25, RT-PCR) PMID:34723967
- Nfkbie: (TS21, RNA in situ) PMID:24952961; (TS24, RNA in situ) PMID:24952961; 2 more
- Il13ra2: (TS28, northern) PMID:9725226; (TS28, RT-PCR) PMID:9725226
- Hsd17b8: (TS28, RT-PCR) PMID:15112104
- Grb10 (growth factor receptor bound protein 10): (TS27, RT-PCR) PMID:17101788; (TS27, northern) PMID:12829789; 5 more
- Psmb10: (TS28, RT-PCR) PMID:15537664
- Cpne6: (TS27, northern) PMID:9645480; (TS23, northern) PMID:9645480; 3 more
- Zfp2: (TS23, RNA in situ) PMID:21267068; (TS28, northern) PMID:3409867
- Cstf2t: (TS23, RNA in situ) PMID:21267068
- Supv3l1: (TS28, knock-in reporter) PMID:19937380
- Lypd1 (Ly6/Plaur domain containing 1): (TS24, RT-PCR) PMID:36963497; (TS24, RNA in situ) PMID:24952961; 5 more
- Ncdn: (TS28, northern) PMID:10231559; (TS28, western) PMID:10231559
- Mir675 (microRNA 675): (TS28, RT-PCR) PMID:24532688
- Cep20: (TS28, western) PMID:33686659; (TS28, RT-PCR) PMID:33686659
- Armcx2: (TS28, RT-PCR) PMID:15759267
- Omg: (TS27, western) PMID:19892785; (TS28, RT-PCR) PMID:11746780; 2 more
- Tmed10: (TS27, western) PMID:18652896; (TS23, western) PMID:18652896; 1 more
- Pitpnc1: (TS23, RT-PCR) PMID:12562526; (TS28, RT-PCR) PMID:12562526; 1 more
- Neurod4: (TS28, RNA in situ) PMID:24952961; (TS21, RNA in situ) PMID:24952961; 3 more
- Tox3: (TS18, western) PMID:27080130; (TS26, RNA in situ) PMID:24952961; 11 more
- Plk1 (polo like kinase 1): (TS28, western) PMID:36067731; (TS28, western) PMID:21772266; 4 more
- Mcm5: (TS28, northern) PMID:9601985
- Gpr156: (TS28, knock-in reporter) PMID:24194600
- Gimap6: (TS28, knock-in reporter) PMID:24194600
- Ehbp1l1: (TS28, RT-PCR) PMID:37042948; (TS22, RNA in situ) PMID:34518561
- Scrib: (TS21, RT-PCR) PMID:20534871
- Phf6: (TS27, northern) PMID:17698420; (TS26, northern) PMID:17698420; 7 more
- Npc1: (TS28, RNA in situ) PMID:10936208; (TS28, northern) PMID:9211850
- Bsg: (TS28, western) PMID:18456655; (TS23, western) PMID:18456655; 2 more
- Prnp: (TS21, RNA in situ) PMID:24952961; (TS21, RNA in situ) PMID:1353438; 14 more
- Gm9222: (TS25, RNA in situ) PMID:14651920; (TS27, RNA in situ) PMID:14651920; 1 more
- Baz1b: (TS28, northern) PMID:9858827; (TS24, RNA in situ) PMID:15582152; 1 more
- Wnt8a (WNT family member 8A): (TS28, RT-PCR) PMID:34861058; (TS28, RT-PCR) PMID:10640709; 1 more
- Cdr1os: (TS23, RNA in situ) PMID:21267068
- Yy2: (TS28, western) PMID:27791185
- Zfp422: (TS28, northern) PMID:12489153; (TS28, northern) PMID:12952191; 3 more
- Tmeff2 (transmembrane protein with EGF-like and two follistatin-like domains 2): (TS20, knock-in reporter) PMID:22828515; (TS28, knock-in reporter) PMID:22828515
- Hgf: (TS21, RT-PCR) PMID:23548689; (TS24, RT-PCR) PMID:23548689; 3 more
- Edc4: (TS28, RT-PCR) PMID:15537664
- Clic5: (TS28, RT-PCR) PMID:17021174; (TS28, knock-in reporter) PMID:24194600; 1 more
- Septin5: (TS20, RT-PCR) PMID:14614146; (TS28, RT-PCR) PMID:14614146; 10 more
- Snai1: (TS20, RT-PCR) PMID:19998061; (TS17, RT-PCR) PMID:19998061; 1 more
- Fgf18: (TS20, RNA in situ) PMID:31290205; (TS26, RNA in situ) PMID:24952961; 6 more
- Gls2: (TS28, RNA in situ) PMID:24952961
- Twsg1: (TS28, RT-PCR)
- Fndc5: (TS27, northern) PMID:12112469; (TS23, northern) PMID:12112469; 3 more
- Il3 (interleukin 3): (TS23, RT-PCR) PMID:8138038; (TS27, RT-PCR) PMID:8138038; 2 more
- Bmp8a: (TS28, RT-PCR)
- Dzip1: (TS26, RT-PCR) PMID:26391954
- Bmp4: (TS28, northern) PMID:1460021; (TS24, RNA in situ) PMID:24952961; 8 more
- Dnajc15 (DnaJ heat shock protein family (Hsp40) member C15): (TS28, knock-in reporter) PMID:24194600
- Porcn (porcupine O-acyltransferase): (TS21, RNA in situ) PMID:24952961; (TS26, RNA in situ) PMID:24952961; 5 more
- Hibadh: (TS28, knock-in reporter) PMID:24194600
- Celf6: (TS21, RT-PCR) PMID:16033648; (TS28, knock-in reporter) PMID:24194600; 2 more
- Top3a: (TS27, RT-PCR) PMID:16033648; (TS21, RT-PCR) PMID:16033648
- Timp3: (TS28, RT-PCR) PMID:11988080; (TS28, knock-in reporter) PMID:24194600; 8 more
- Snrpb2: (TS27, RT-PCR) PMID:16033648; (TS21, RT-PCR) PMID:16033648
- Ntn4: (TS28, RNA in situ) PMID:24952961; (TS28, RT-PCR) PMID:11038171; 8 more
- Mtrr: (TS27, RT-PCR) PMID:34702858; (TS21, RT-PCR) PMID:34702858; 6 more
- Hlcs: (TS28, RT-PCR) PMID:12466854; (TS17, RNA in situ) PMID:12466854; 1 more
- Nxf1: (TS28, RT-PCR) PMID:23675524
- H1f0: (TS20, western) PMID:28766996; (TS23, western) PMID:28766996
- Shisa6: (TS25, RNA in situ) PMID:26623514
- St6galnac4 (ST6 (alpha-N-acetyl-neuraminyl-2,3-beta-galactosyl-1,3)-N-acetylgalactosaminide alpha-2,6-sialyltransferase 4): (TS28, northern) PMID:10207017; (TS27, northern) PMID:10207017; 1 more
- Dmap1: (TS28, knock-in reporter) PMID:24194600
- Vps13a: (TS28, RT-PCR) PMID:37573958
- R3hcc1l: (TS28, knock-in reporter) PMID:24194600
- Nol9: (TS26, western) PMID:32081435
- Map4k1: (TS27, northern) PMID:9003777; (TS24, northern) PMID:9003777
- Jam3: (TS26, RNA in situ) PMID:24952961; (TS28, knock-in reporter) PMID:24194600; 5 more
- Fzd10: (TS24, RNA in situ) PMID:24952961; (TS26, RNA in situ) PMID:24952961; 5 more
- Cnot6l: (TS28, RT-PCR) PMID:30478191; (TS21, western) PMID:21741365; 4 more
- Smad7: (TS19, RNA in situ) PMID:24952961; (TS26, RNA in situ) PMID:24952961; 3 more
- Olfm2: (TS23, RNA in situ) PMID:21267068; (TS28, RT-PCR) PMID:21228389; 3 more
- Ocln (occludin): (TS20, immunohistochemistry) PMID:11331305; (TS28, RT-PCR)
- Ascc1: (TS27, RT-PCR) PMID:16033648; (TS21, RT-PCR) PMID:16033648
- Serpine2: (TS28, western) PMID:8306878; (TS27, western) PMID:8306878; 3 more
- Slc2a4: (TS28, RT-PCR); (TS21, RNA in situ) PMID:10965149; 2 more
- Cpeb4: (TS19, knock-in reporter) PMID:27381259; (TS22, knock-in reporter) PMID:27381259; 3 more
- Ccna2 (cyclin A2): (TS23, RT-PCR) PMID:26966181; (TS25, RT-PCR) PMID:26966181; 2 more
- Plcxd2 (phosphatidylinositol-specific phospholipase C, X domain containing 2): (TS21, RNA in situ) PMID:24952961; (TS26, RNA in situ) PMID:24952961; 3 more
- Stx19: (TS28, knock-in reporter) PMID:24194600; (TS28, western) PMID:16420529
- Vtn: (TS22, immunohistochemistry) PMID:19760599; (TS21, RNA in situ) PMID:7544171; 18 more
- Itih4 (inter alpha-trypsin inhibitor, heavy chain 4): (TS28, RT-PCR) PMID:15939374; (TS20, RT-PCR) PMID:9602042; 3 more
- Kcng4: (TS24, RNA in situ) PMID:24952961; (TS28, RNA in situ) PMID:24952961; 2 more
- Ctdspl2: (TS28, knock-in reporter) PMID:24194600
- Rasl10b: (TS28, RT-PCR) PMID:17984325; (TS28, northern) PMID:17984325; 1 more
- Rapgef4: (TS24, RNA in situ) PMID:24952961; (TS28, RNA in situ) PMID:24952961; 5 more
- Prkra: (TS21, RT-PCR) PMID:16033648; (TS27, RT-PCR) PMID:16033648
- Neurod6: (TS28, RT-PCR) PMID:17146780; (TS21, RNA in situ) PMID:7744035; 7 more
- Sostdc1: (TS21, RNA in situ) PMID:24952961; (TS28, RT-PCR) PMID:12617826; 5 more
- Cst3: (TS24, northern) PMID:15509901; (TS22, RNA in situ) PMID:15582152; 11 more
- Tph1: (TS27, RNA in situ) PMID:19181488; (TS28, RT-PCR) PMID:18304982; 15 more
- Tfe3: (TS19, RNA in situ) PMID:24952961; (TS21, RNA in situ) PMID:24952961; 1 more
- Mybl1: (TS28, northern) PMID:7813437
- Epas1: (TS21, RNA in situ) PMID:24952961; (TS19, RNA in situ) PMID:24952961; 9 more
- Islr2: (TS26, RNA in situ) PMID:19123979; (TS28, western) PMID:19123979; 3 more
- Zfp354a: (TS28, RT-PCR)
- Rab27b: (TS28, knock-in reporter) PMID:24194600
- Pum1: (TS27, RT-PCR) PMID:16033648; (TS21, RT-PCR) PMID:16033648
- Vps35: (TS28, RT-PCR); (TS28, RT-PCR) PMID:8678978
- Mef2d: (TS26, RT-PCR) PMID:28775333; (TS25, western) PMID:20519520; 13 more
- Pde8a: (TS28, knock-in reporter) PMID:24194600; (TS28, northern) PMID:9671792
- Kpna2: (TS28, RT-PCR)
- E030030I06Rik: (TS23, RNA in situ) PMID:21267068
- Dsc3: (TS19, RNA in situ) PMID:24952961; (TS28, knock-in reporter) PMID:24194600; 4 more
- Pcdhb14: (TS21, RNA in situ) PMID:24952961; (TS28, RNA in situ) PMID:24952961; 3 more
- Mpped1: (TS28, RNA in situ) PMID:24952961; (TS26, RNA in situ) PMID:24952961; 3 more
- Csgalnact2: (TS28, RT-PCR) PMID:21148564
- Rnf121: (TS28, knock-in reporter) PMID:24194600
- Mkln1: (TS20, RNA in situ) PMID:17049906; (TS22, RNA in situ) PMID:17049906
- Ube2m: (TS27, western) PMID:25581363; (TS26, RNA in situ) PMID:25581363; 7 more
- Tlcd5: (TS28, knock-in reporter) PMID:24194600
- Aldh2: (TS21, RNA in situ) PMID:24952961; (TS28, RNA in situ) PMID:24952961; 3 more
- Slitrk4: (TS26, RNA in situ) PMID:19924824; (TS28, northern) PMID:14550773
- Prkar2a: (TS22, RNA in situ) PMID:2619996; (TS26, western) PMID:26582204; 1 more
- Cdhr1: (TS26, RNA in situ) PMID:24952961; (TS24, RNA in situ) PMID:24952961; 3 more
- Lsm7: (TS27, RT-PCR) PMID:16033648; (TS21, RT-PCR) PMID:16033648
- Atp11a: (TS28, northern) PMID:11015572
- Pfpl: (TS28, northern) PMID:10885754
- Trim71: (TS17, RNA in situ) PMID:16247770; (TS17, knock-in reporter) PMID:25883935
- Fbxl21: (TS28, knock-in reporter) PMID:24194600
- Rbm15: (TS27, RT-PCR) PMID:16033648; (TS21, RT-PCR) PMID:16033648
- Tmem51: (TS28, knock-in reporter) PMID:24194600
- Draxin: (TS28, RNA in situ) PMID:24952961; (TS26, RT-PCR) PMID:19857465; 8 more
- Cyp7b1: (TS28, RT-PCR); (TS28, knock-in reporter) PMID:24194600; 1 more
- Pxn: (TS28, RT-PCR) PMID:9712867; (TS28, western) PMID:9712867
- Adcy4: (TS28, knock-in reporter); (TS28, RT-PCR)
- Shank3: (TS28, RT-PCR) PMID:25852484; (TS28, western) PMID:25852484; 6 more
- Prkg2: (TS28, western) PMID:8953039
- Zfp90: (TS28, nuclease S1) PMID:7576184; (TS25, nuclease S1) PMID:7576184; 3 more
- Gatd3a: (TS17, RNA in situ) PMID:12466854; (TS28, RT-PCR) PMID:12466854
- Inpp5k: (TS19, western) PMID:38559586; (TS28, immunohistochemistry) PMID:38559586; 5 more
- Casz1 (castor zinc finger 1): (TS28, knock-in reporter) PMID:24194600
- Mab21l1: (TS28, northern) PMID:10349626
- Plcl2: (TS28, RNA in situ) PMID:22623674
- Cldn25: (TS28, RT-PCR) PMID:26729464; (TS26, RT-PCR) PMID:26729464
- Acot7: (TS23, RNA in situ) PMID:21267068
- Xlr4b: (TS27, RT-PCR) PMID:15908953
- Gpr137b: (TS28, knock-in reporter) PMID:24194600
- Ddx39b (DEAD box helicase 39b): (TS27, western) PMID:38331934; (TS22, western) PMID:38331934; 2 more
- Lig3: (TS28, RT-PCR) PMID:12383505
- Pknox1 (Pbx/knotted 1 homeobox): (TS28, RNase protection) PMID:10381567; (TS27, RT-PCR) PMID:12466855; 10 more
- Hira: (TS28, RT-PCR) PMID:9063745; (TS28, RT-PCR) PMID:14614146; 8 more
- Prkcq: (TS28, RT-PCR)
- Pctp: (TS28, RNase protection) PMID:8645232
- Gabpa: (TS28, western) PMID:1340465; (TS19, RNA in situ) PMID:24952961; 4 more
- Pde12 (phosphodiesterase 12): (TS28, knock-in reporter) PMID:24194600
- Ctcf: (TS26, western) PMID:38951485; (TS21, RNA in situ) PMID:21288905; 3 more
- Rps29: (TS28, RT-PCR) PMID:32299058; (TS28, RT-PCR)
- Stau1: (TS26, RNA in situ) PMID:23821644; (TS28, RT-PCR) PMID:23821644; 10 more
- Ms4a3: (TS28, immunohistochemistry) PMID:15704002; (TS23, immunohistochemistry) PMID:15704002; 1 more
- Pkp1: (TS22, RT-PCR) PMID:27015268
- Jam2: (TS23, RT-PCR) PMID:12466855; (TS28, knock-in reporter) PMID:24194600; 4 more
- Kifc2: (TS28, northern) PMID:9115736; (TS27, western) PMID:9115736; 4 more
- Tspan5: (TS28, RNA in situ) PMID:11472858; (TS24, RNA in situ) PMID:15582152; 2 more
- Ube4b: (TS28, western) PMID:22174917
- Cadps2: (TS26, western) PMID:15820695; (TS26, RNA in situ) PMID:24952961; 9 more
- Tenm3: (TS24, RNA in situ) PMID:24952961; (TS28, western) PMID:17803360; 8 more
- Ipo8: (TS22, RT-PCR) PMID:30042658; (TS26, RT-PCR) PMID:30042658; 4 more
- Stag1: (TS25, western) PMID:22415368; (TS25, western) PMID:23920377; 2 more
- Plppr1: (TS28, western) PMID:23506325; (TS28, RT-PCR) PMID:23506325
- Ptndt: (TS28, RT-PCR) PMID:30643194; (TS25, RT-PCR) PMID:30643194
- Hnrnpu: (TS25, western) PMID:32434143
- Tpd52l1: (TS28, RNA in situ) PMID:24952961; (TS19, RNA in situ) PMID:24952961; 3 more
- Wfikkn2: (TS28, RT-PCR) PMID:12595574
- Ccr2: (TS28, RT-PCR)
- Nipsnap1: (TS23, RNA in situ) PMID:21267068
- Isyna1: (TS26, RT-PCR) PMID:18675571
- Prdm10 (PR domain containing 10): (TS28, RT-PCR) PMID:20132732
- Dclk2: (TS27, western) PMID:18075264; (TS27, RNA in situ) PMID:18075264; 7 more
- Lhfpl6: (TS28, RT-PCR) PMID:26964900
- Tubb4a: (TS23, RNA in situ) PMID:21267068; (TS27, northern) PMID:3839797; 4 more
- Jph1: (TS28, northern) PMID:10949023
- Boc: (TS28, RNA in situ) PMID:24952961; (TS28, knock-in reporter) PMID:24194600; 8 more
- Cfap69: (TS28, knock-in reporter) PMID:24194600
- Scube3: (TS17, RNA in situ) PMID:17258941
- Lpin1: (TS23, RNA in situ) PMID:21267068
- Ins2: (TS28, RT-PCR)
- Mindy2: (TS23, RNA in situ) PMID:21267068
- Nova2: (TS25, western) PMID:9789075; (TS28, RNA in situ) PMID:9789075; 4 more
- Coq8b: (TS28, knock-in reporter) PMID:24194600
- Ankrd27: (TS28, RT-PCR) PMID:16525121
- Prdm15: (TS28, RT-PCR) PMID:12466854
- Psmd8: (TS24, RNA in situ) PMID:15582152; (TS22, RNA in situ) PMID:15582152
- Zkscan17: (TS28, northern) PMID:15169884
- Zfp157: (TS22, knock-in reporter) PMID:23315963
- Aebp2: (TS28, RNA in situ) PMID:24952961; (TS26, RNA in situ) PMID:24952961; 4 more
- Uty: (TS19, RT-PCR) PMID:8944031; (TS27, RT-PCR) PMID:12023983; 4 more
- Bnip3l: (TS26, western) PMID:40025034
- Pmepa1: (TS28, knock-in reporter) PMID:24194600
- Map3k7: (TS24, RNA in situ) PMID:24952961; (TS21, RNA in situ) PMID:24952961; 4 more
- Eif4g2: (TS28, northern) PMID:9027506
- Mrps25: (TS28, RT-PCR) PMID:32987154; (TS28, knock-in reporter) PMID:24194600
- Snx5: (TS22, RNA in situ) PMID:15582152; (TS24, RNA in situ) PMID:15582152
- Ppp2r3a (protein phosphatase 2, regulatory subunit B'', alpha): (TS28, northern) PMID:18715506
- AU040320: (TS23, RNA in situ) PMID:21267068
- Syt2: (TS28, western) PMID:27052163
- Parvb: (TS21, RNA in situ) PMID:24952961; (TS26, RNA in situ) PMID:24952961; 3 more
- Bmp3: (TS19, RNA in situ) PMID:24952961; (TS26, RNA in situ) PMID:24952961; 4 more
- Sub1: (TS27, RT-PCR) PMID:16033648; (TS21, RT-PCR) PMID:16033648
- Rnf4 (ring finger protein 4): (TS28, northern) PMID:10849425
- Cyp11a1 (cytochrome P450, family 11, subfamily a, polypeptide 1): (TS26, RT-PCR) PMID:34561233; (TS24, RT-PCR) PMID:34561233; 2 more
- Slc1a3: (TS21, RNA in situ) PMID:24952961; (TS28, RT-PCR) PMID:8601800; 8 more
- Smad9: (TS28, RNA in situ) PMID:24952961; (TS28, RT-PCR) PMID:15899870
- Fbxo42: (TS23, RNA in situ) PMID:21267068
- Mnat1: (TS28, RT-PCR)
- Lix1: (TS22, RT-PCR) PMID:20089898; (TS20, RNA in situ) PMID:12638132
- Aym1: (TS28, RT-PCR) PMID:15531368
- Dnajb12 (DnaJ heat shock protein family (Hsp40) member B12): (TS28, knock-in reporter) PMID:24194600
- Ppp6r2: (TS28, knock-in reporter) PMID:24194600; (TS22, RNA in situ) PMID:15582152; 1 more
- Rab8a (RAB8A, member RAS oncogene family): (TS28, RT-PCR) PMID:37042948
- Anks1b: (TS26, western) PMID:31388001; (TS28, western) PMID:31388001; 1 more
- Rtl4: (TS28, RT-PCR) PMID:15716091; (TS28, RT-PCR) PMID:26402067; 2 more
- Atp5mg: (TS28, knock-in reporter) PMID:24194600
- Vps13d: (TS28, RT-PCR) PMID:37573958
- Clpb: (TS26, western) PMID:41424860; (TS28, western) PMID:41424860
- Zcchc7: (TS21, RT-PCR) PMID:16033648; (TS23, RNA in situ) PMID:21267068; 1 more
- Cytl1: (TS28, RT-PCR) PMID:32736681; (TS28, RT-PCR) PMID:17644814
- Get3: (TS23, RNA in situ) PMID:21267068; (TS21, RNA in situ) PMID:14651920; 2 more
- Hdac3 (histone deacetylase 3): (TS28, RT-PCR) PMID:28028172; (TS28, RT-PCR) PMID:31600191
- Ifit1: (TS17, RT-PCR) PMID:32277054; (TS22, RT-PCR) PMID:32277054; 2 more
- Cdc14a: (TS28, knock-in reporter) PMID:24194600
- Camta1: (TS24, RNA in situ) PMID:24952961; (TS26, RNA in situ) PMID:24952961; 3 more
- Dnajb5: (TS23, RNA in situ) PMID:21267068
- Uts2b: (TS28, knock-in reporter) PMID:24194600
- Smad2: (TS25, RNA in situ) PMID:9566949; (TS26, RNA in situ) PMID:24952961; 6 more
- Ube2b: (TS28, knock-in reporter) PMID:24194600
- Jkamp: (TS23, RNA in situ) PMID:21267068
- Skint8: (TS28, RT-PCR) PMID:18408721
- Dtx3: (TS26, RNA in situ) PMID:24952961; (TS19, RNA in situ) PMID:24952961; 3 more
- Scg2: (TS26, western) PMID:15820695; (TS24, RNA in situ) PMID:15582152; 8 more
- Pip5k1a: (TS28, northern) PMID:15018809
- Chek1: (TS23, northern) PMID:9278511; (TS28, northern) PMID:9278511
- Atg5: (TS26, RT-PCR) PMID:26235979; (TS28, RT-PCR) PMID:26235979
- Clec7a: (TS28, RT-PCR) PMID:31202927; (TS24, RNA in situ) PMID:24952961; 1 more
- Elk3: (TS19, RNA in situ) PMID:24952961; (TS21, RNA in situ) PMID:24952961; 3 more
- Psmc1: (TS25, RNA in situ) PMID:14651920; (TS21, RNA in situ) PMID:14651920; 2 more
- Igf1r: (TS24, RNA in situ) PMID:24952961; (TS19, RNA in situ) PMID:24952961; 4 more
- Lefty2: (TS28, RNA in situ) PMID:24952961
- Skp2: (TS25, RT-PCR) PMID:26966181; (TS21, RT-PCR) PMID:26966181; 1 more
- Strip1: (TS23, RNA in situ) PMID:21267068
- Gria2: (TS24, RNA in situ) PMID:24952961; (TS23, RNA in situ) PMID:21267068; 7 more
- Ranbp10: (TS28, RT-PCR) PMID:15537664
- Bhmt2: (TS23, RT-PCR) PMID:34702858; (TS18, RT-PCR) PMID:34702858; 4 more
- Prl3b1: (TS27, RT-PCR) PMID:24391757
- Stmn1: (TS27, RT-PCR) PMID:1438949; (TS27, northern) PMID:1438949; 6 more
- Itgb5: (TS28, northern) PMID:11936189; (TS28, RT-PCR); 6 more
- Pcsk1: (TS25, immunohistochemistry) PMID:15018810; (TS23, immunohistochemistry) PMID:15018810; 2 more
- Mtmr2: (TS28, RT-PCR); (TS28, knock-in reporter)
- Hfe (homeostatic iron regulator): (TS28, RNA in situ) PMID:24952961; (TS26, RNA in situ) PMID:24952961; 1 more
- Sez6: (TS28, RT-PCR) PMID:9073173; (TS28, western) PMID:19662096; 2 more
- Wdhd1: (TS28, RT-PCR) PMID:33716172
- Fosl2: (TS24, RNA in situ) PMID:24952961; (TS21, RNA in situ) PMID:24952961; 3 more
- Mkx: (TS26, RNA in situ) PMID:24952961; (TS24, RNA in situ) PMID:24952961; 1 more
- Prr12: (TS22, RNA in situ) PMID:15582152; (TS24, RNA in situ) PMID:15582152
- Cyp26a1: (TS28, RNase protection) PMID:9228041; (TS28, RT-PCR) PMID:12745259; 1 more
- Cdkl2: (TS28, knock-in reporter) PMID:24194600
- Hsd17b11 (hydroxysteroid (17-beta) dehydrogenase 11): (TS28, knock-in reporter) PMID:24194600
- Obox3: (TS28, RNA in situ) PMID:24952961
- Parp16: (TS28, knock-in reporter) PMID:24194600
- Camk4: (TS24, RNA in situ) PMID:24952961; (TS21, RNA in situ) PMID:24952961; 4 more
- Xpr1: (TS26, western) PMID:32553155
- Selenow: (TS26, RT-PCR) PMID:21858002; (TS23, RT-PCR) PMID:19466610; 3 more
- Prom1: (TS20, western) PMID:9356465; (TS21, RNA in situ) PMID:24952961; 4 more
- Rasa2: (TS24, RNA in situ) PMID:24952961; (TS26, RNA in situ) PMID:24952961; 3 more
- Tbcb: (TS28, northern) PMID:17217416; (TS28, western) PMID:21486449; 1 more
- Ireb2: (TS28, RT-PCR) PMID:23135277
- Meis2: (TS19, RNA in situ) PMID:24952961; (TS19, RNA in situ) PMID:24146773; 8 more
- Ifitm6: (TS28, RT-PCR) PMID:18505827
- Kcna4: (TS28, northern) PMID:1383027; (TS27, northern) PMID:1383027
- Cacna2d1 (calcium channel, voltage-dependent, alpha2/delta subunit 1): (TS28, RNA in situ) PMID:24952961; (TS26, RNA in situ) PMID:24952961; 7 more
- Atp6v0e2 (ATPase, H+ transporting, lysosomal V0 subunit E2): (TS23, RNA in situ) PMID:21267068
- Usp40: (TS28, RT-PCR) PMID:28148530
- Armcx1: (TS23, RNA in situ) PMID:21267068; (TS28, RT-PCR) PMID:17540781
- Cnbp: (TS28, knock-in reporter) PMID:24194600; (TS27, northern) PMID:17335846; 2 more
- Ttc4: (TS23, RNA in situ) PMID:21267068
- Col19a1: (TS26, RT-PCR) PMID:9202028; (TS28, western) PMID:9202028; 2 more
- Gm16310: (TS28, RT-PCR) PMID:29716997
- Map4: (TS28, northern) PMID:9626500
- Rab6b: (TS23, RNA in situ) PMID:21267068; (TS28, western) PMID:20360680
- Carnmt1: (TS28, RT-PCR) PMID:37612136
- Foxm1: (TS28, RNA in situ) PMID:24952961; (TS28, RNA in situ) PMID:15378605; 8 more
- Ckap5: (TS27, western) PMID:23077057; (TS28, western) PMID:23077057
- Mir9-3hg: (TS20, RNA in situ) PMID:29237115
- Dscaml1: (TS26, RNA in situ) PMID:24952961; (TS27, northern) PMID:11453658; 6 more
- Rngtt: (TS28, northern) PMID:9371772
- Clcn3: (TS22, RNA in situ) PMID:7665160; (TS28, RNA in situ) PMID:7665160; 3 more
- Tmprss3: (TS27, RT-PCR) PMID:12466855; (TS17, RNA in situ) PMID:12466854
- Opn1sw: (TS28, RT-PCR)
- Fbln1 (fibulin 1): (TS25, northern) PMID:16061471; (TS21, northern) PMID:8850569; 1 more
- Serpinb1a: (TS19, RNA in situ) PMID:24952961; (TS28, RNA in situ) PMID:24952961; 3 more
- Hoxb2: (TS21, RNA in situ) PMID:24952961; (TS28, RNA in situ) PMID:24952961; 4 more
- Adgre5: (TS28, RT-PCR); (TS28, knock-in reporter)
- Ap3s1: (TS25, RNA in situ) PMID:14651920; (TS27, RNA in situ) PMID:14651920; 2 more
- Gdap8 (ganglioside-induced differentiation-associated-protein 8): (TS27, RT-PCR) PMID:10217254; (TS28, northern) PMID:10217254; 2 more
- Hmga2: (TS27, northern) PMID:8918814; (TS20, RNA in situ) PMID:9824208; 1 more
- Ppfibp1: (TS19, RNA in situ) PMID:24952961; (TS24, RNA in situ) PMID:24952961; 3 more
- Sox14 (SRY (sex determining region Y)-box 14): (TS28, RT-PCR); (TS26, RNA in situ) PMID:24952961; 5 more
- Slc5a3: (TS17, RNA in situ) PMID:12466854; (TS25, RNA in situ) PMID:14651920; 5 more
- Nlgn1: (TS21, RNA in situ) PMID:37524711; (TS28, immunohistochemistry) PMID:19926856
- Atad2: (TS28, RT-PCR) PMID:20581866
- Zc4h2: (TS23, RNA in situ) PMID:21267068
- Reln: (TS22, RT-PCR) PMID:36897941; (TS22, RT-PCR) PMID:20089898; 32 more
- Prokr2: (TS23, RT-PCR) PMID:16537498; (TS28, RT-PCR) PMID:16537498; 7 more
- Prkaa2: (TS28, knock-in reporter) PMID:24194600; (TS28, northern) PMID:10098881; 5 more
- Rptor: (TS28, RNA in situ) PMID:24952961; (TS28, knock-in reporter) PMID:24194600; 4 more
- Barhl2: (TS17, RNA in situ) PMID:24146773; (TS26, RNA in situ) PMID:24952961; 5 more
- Mrpl39: (TS17, RNA in situ) PMID:12466854; (TS28, RT-PCR) PMID:12466854; 1 more
- Rassf8: (TS23, RNA in situ) PMID:20514026; (TS28, RNA in situ) PMID:34518561; 1 more
- Kars1: (TS28, knock-in reporter) PMID:24194600
- Zfp445: (TS19, RNA in situ) PMID:24952961; (TS28, RNA in situ) PMID:24952961; 3 more
- Gpr85: (TS28, northern) PMID:10978537; (TS23, RNA in situ) PMID:21267068
- Dynll1: (TS28, RT-PCR) PMID:25519132
- Gnptg (N-acetylglucosamine-1-phosphotransferase, gamma subunit): (TS28, RT-PCR) PMID:15716021; (TS28, northern) PMID:15716021
- Kif5a: (TS23, RNA in situ) PMID:21267068
- Furin: (TS28, knock-in reporter) PMID:24194600
- Acadm: (TS28, knock-in reporter) PMID:24194600; (TS28, northern) PMID:10754102
- Igf1: (TS17, RT-PCR) PMID:17229811; (TS21, RNA in situ) PMID:24952961; 8 more
- Anxa8: (TS28, northern) PMID:17082908
- Cpsf6: (TS28, western) PMID:39037895
- Aptx: (TS28, knock-in reporter) PMID:24194600
- Trib1: (TS27, RT-PCR) PMID:24732777; (TS22, RT-PCR) PMID:24732777; 5 more
- B4gat1: (TS25, RT-PCR) PMID:24256719
- Mdm4: (TS28, northern) PMID:8895579
- Egfr: (TS21, RNA in situ) PMID:24952961; (TS28, RNA in situ) PMID:24952961; 2 more
- Aldoc: (TS28, knock-in reporter) PMID:24194600; (TS28, RT-PCR) PMID:31202927
- Ntrk1: (TS24, RNA in situ) PMID:24952961; (TS28, knock-in reporter) PMID:24194600; 4 more
- Shank2: (TS26, RT-PCR) PMID:39032541
- Sema3c: (TS28, RNA in situ) PMID:24952961; (TS23, RNA in situ) PMID:8812066; 9 more
- Tmem196 (transmembrane protein 196): (TS24, RNA in situ) PMID:24952961; (TS26, RNA in situ) PMID:24952961; 1 more
- Skor1: (TS19, RNA in situ) PMID:24146773
- Chrm4 (cholinergic receptor, muscarinic 4): (TS19, RNA in situ) PMID:24952961; (TS26, RNA in situ) PMID:24952961; 4 more
- Acox3: (TS28, northern) PMID:12051830
- Hnrnpll: (TS27, RT-PCR) PMID:16033648; (TS21, RT-PCR) PMID:16033648
- Tspan32: (TS23, RNA in situ) PMID:21267068
- Caln1: (TS28, northern) PMID:11286509
- Marchf2 (membrane associated ring-CH-type finger 2): (TS28, RT-PCR) PMID:15112104
- Dis3l2: (TS23, RNA in situ) PMID:21267068
- Ackr3: (TS28, northern) PMID:16940167; (TS27, RNA in situ) PMID:21246655
- Matk (megakaryocyte-associated tyrosine kinase): (TS28, RNase protection) PMID:8197166; (TS27, RT-PCR) PMID:21915273; 4 more
- Zrsr2-ps1: (TS27, RT-PCR) PMID:16033648; (TS21, RT-PCR) PMID:16033648
- Wnt5a (WNT family member 5A): (TS17, RNA in situ) PMID:35831952; (TS17, RNA in situ) PMID:15053977; 9 more
- Adamts3: (TS28, RNA in situ) PMID:41565812
- Grcc10: (TS28, knock-in reporter) PMID:24194600
- Mpc1: (TS28, western) PMID:27176894; (TS28, western) PMID:27215380; 8 more
- Cdh9: (TS24, RNA in situ) PMID:24952961; (TS27, RT-PCR) PMID:22102170; 6 more
- Ak4: (TS28, RT-PCR) PMID:31202927
- Khdrbs1: (TS21, RT-PCR) PMID:16033648; (TS19, RNA in situ) PMID:24146773; 3 more
- Pla2g2a: (TS28, northern) PMID:11313018
- Asgr1: (TS28, RT-PCR) PMID:15939374
- Esam: (TS28, northern) PMID:11279107
- Gstt2: (TS28, RT-PCR)
- Ucn: (TS28, RNA in situ) PMID:24952961
- Tnip1 (TNFAIP3 interacting protein 1): (TS28, knock-in reporter) PMID:24194600
- Cmtr2: (TS28, knock-in reporter) PMID:24194600
- Kitl: (TS27, RT-PCR) PMID:8896402; (TS26, RNA in situ) PMID:24952961; 9 more
- Wdr62: (TS28, RNA in situ) PMID:20729831
- Gad2: (TS24, RNA in situ) PMID:24952961; (TS25, western) PMID:26327310; 14 more
- Kcnmb4 (potassium large conductance calcium-activated channel, subfamily M, beta member 4): (TS28, RNA in situ) PMID:24952961; (TS26, RNA in situ) PMID:24952961; 2 more
- Il6st (interleukin 6 signal transducer): (TS28, RNA in situ) PMID:24952961; (TS24, RNA in situ) PMID:24952961; 3 more
- Nedd4l: (TS28, knock-in reporter) PMID:24194600; (TS23, RNA in situ) PMID:21267068
- Polr1b: (TS21, RT-PCR) PMID:16033648; (TS27, RT-PCR) PMID:16033648
- Gapvd1: (TS28, immunohistochemistry) PMID:19725050
- Nell1 (NEL-like 1): (TS23, immunohistochemistry) PMID:16652108
- Malt1: (TS23, RNA in situ) PMID:21267068
- Foxg1: (TS28, RNase protection) PMID:8738140; (TS21, RNA in situ) PMID:24952961; 12 more
- Strip2: (TS26, RNA in situ) PMID:24952961; (TS24, RNA in situ) PMID:24952961; 2 more
- Actr5: (TS28, knock-in reporter) PMID:24194600
- Igf2: (TS25, northern) PMID:7888164; (TS26, RNA in situ) PMID:24952961; 16 more
- Tprg1: (TS28, RT-PCR) PMID:18256694
- Hoxc4: (TS19, RNA in situ) PMID:24952961; (TS24, RNA in situ) PMID:24952961; 3 more

Structure: brain
Identifier: EMAPA:16894
Parent terms: is a organ; part of central nervous system; part of head
Child terms with annotated genes: forebrain (9265); hindbrain (7018); midbrain (5710); brain venous system (4); brain meninges (305); brain ventricle (649); brain floor plate (10); brainstem (2765); brain ventricular layer (3784); brain marginal layer (11); brain mantle layer (42); choroid plexus (2708); brain subventricular zone (1341); midbrain-hindbrain junction (202); brain blood vessel (87); brain ependyma (126); brain gray matter (7433); brain vascular element (180); brain white matter (337); circumventricular organ (13); forebrain-midbrain boundary region (1002); brain roof plate (1935); brain ventricle and choroid plexus (2866); neuromere (282)
